# CAS1

Organism: Homo sapiens
Source: Harmonizome dataset CCLE Cell Line Gene Expression Profiles
Set type: cell line
Association: gene-cell line associations by differential expression of gene across cell lines
Measurement: gene expression by microarray

High expression (90):
PCDHGC5, PLXDC1, CCL8, CH25H, COPRS, CSMD2, CRYGS, PCDHGC3, MAFB, SLC22A4, SUGCT, RAMP3, C11orf40, IFNA5, DUOXA2, C1orf94, COL6A1, ASB11, DCBLD1, FLCN, DRAXIN, KIAA1755, CRMA, KLHL4, SNX13,
LRRC17, FAP, MMP11, GLIPR1, HMOX1, COL6A3, CLEC1A, LSMEM1, LRP1B, RNF112, CCL7, COL8A2, CCL2, GRB10, LAMP2, PCDHGA11, ZNF385D, KRTAP4-2, PLPP4, MFAP4, LOC100506457, GRIA3, MAPK7, C3AR1, FLOT1,
HCN2, MIR9-2HG, TAOK1, STX1A, TCEAL7, MAP1LC3A, NDP, PLCXD2, FNIP1, TIMP4, TDO2, TIMP2, PRICKLE2, RSPO3, PTGFR, KRTAP1-1, RASD2, ASTN1, PNMA8B, GDF5, OLFML2B, UBB, ETV1, SEPTIN4, SLC35E4,
TMEM60, MMP14, CADPS, REEP2, AP5S1, CATSPERD, ANGPT2, SHROOM2, TMUB2, PCDHB7, CDK20, VENTXP1, ABLIM3, HMGXB3, ARHGAP36

Low expression (125):
- EWSAT1 (Ewing sarcoma associated transcript 1)
- GLI4 (GLI family zinc finger 4)
- BNC1 (basonuclin zinc finger protein 1)
- LOC100507564
- F2 (coagulation factor II, thrombin)
- NR5A1 (nuclear receptor subfamily 5 group A member 1)
- TBXT (T-box transcription factor T)
- OPN4 (opsin 4)
- CTDSPL2 (CTD small phosphatase like 2)
- ORM2 (orosomucoid 2)
- RPUSD2 (RNA pseudouridine synthase domain containing 2)
- CACNA1B (calcium voltage-gated channel subunit alpha1 B)
- SLC34A1 (solute carrier family 34 member 1)
- IL12RB2 (interleukin 12 receptor subunit beta 2)
- POLD1 (DNA polymerase delta 1, catalytic subunit)
- DCAF12L1 (DDB1 and CUL4 associated factor 12 like 1)
- TDH (L-threonine dehydrogenase (pseudogene))
- SLC22A9 (solute carrier family 22 member 9)
- LIFR-AS1 (LIFR antisense RNA 1)
- ACTN3 (actinin alpha 3)
- CAMKK2 (calcium/calmodulin dependent protein kinase kinase 2)
- TNFSF11 (TNF superfamily member 11)
- ZBBX (zinc finger B-box domain containing)
- CTC1 (CST telomere replication complex component 1)
- GSC2 (goosecoid homeobox 2)
- XKRX (XK related X-linked)
- TMEM213 (transmembrane protein 213)
- NEUROG2 (neurogenin 2)
- CNNM3 (cyclin and CBS domain divalent metal cation transport mediator 3)
- LCN12 (lipocalin 12)
- BEND4 (BEN domain containing 4)
- AK2 (adenylate kinase 2)
- DPP10 (dipeptidyl peptidase like 10)
- SPACA1 (sperm acrosome associated 1)
- SMIM24 (small integral membrane protein 24)
- RAB33B (RAB33B, member RAS oncogene family)
- COL9A1 (collagen type IX alpha 1 chain)
- IFT74 (intraflagellar transport 74)
- WNK2 (WNK lysine deficient protein kinase 2)
- EXO5 (exonuclease 5)
- TMEM272 (transmembrane protein 272)
- PPP2R5A (protein phosphatase 2 regulatory subunit B'alpha)
- GMEB1 (glucocorticoid modulatory element binding protein 1)
- PPIP5K1 (diphosphoinositol pentakisphosphate kinase 1)
- DNAAF3 (dynein axonemal assembly factor 3)
- LEO1 (LEO1 component of Paf1/RNA polymerase II complex)
- CDH7 (cadherin 7)
- LINC00330 (long independently transcribed non-coding RNA 330)
- PHGR1 (proline, histidine and glycine rich 1)
- EML2 (EMAP like 2)
- WDR33 (WD repeat domain 33)
- C4orf33 (chromosome 4 open reading frame 33)
- SERBP1 (SERPINE1 mRNA binding protein 1)
- LRRC57 (leucine rich repeat containing 57)
- GALNTL5 (polypeptide N-acetylgalactosaminyltransferase like 5)
- MAGI1-IT1 (MAGI1 intronic transcript 1)
- CCDC159 (coiled-coil domain containing 159)
- LOC151484
- DNASE1L1 (deoxyribonuclease 1 like 1)
- CPNE9 (copine family member 9)
- ZNRD2 (zinc ribbon domain containing 2)
- IBA57 (iron-sulfur cluster assembly factor IBA57)
- TAF5L (TATA-box binding protein associated factor 5 like)
- GFUS (GDP-L-fucose synthase)
- CCL16 (C-C motif chemokine ligand 16)
- SYNGR4 (synaptogyrin 4)
- LARP1B (La ribonucleoprotein 1B)
- LINC00523 (long independently transcribed non-coding RNA 523)
- SH3GLB2 (SH3 domain containing GRB2 like, endophilin B2)
- PHYHD1 (phytanoyl-CoA dioxygenase domain containing 1)
- CHRM4 (cholinergic receptor muscarinic 4)
- SPRR2C (small proline rich protein 2C (pseudogene))
- CCS (copper chaperone for superoxide dismutase)
- PTBP3 (polypyrimidine tract binding protein 3)
- KCNE1 (potassium voltage-gated channel subfamily E regulatory subunit 1)
- SLC1A5 (solute carrier family 1 member 5)
- MDM2 (MDM2 proto-oncogene)
- TEX19 (testis expressed 19)
- CLRN1-AS1 (CLRN1 antisense RNA 1)
- ARHGEF39 (Rho guanine nucleotide exchange factor 39)
- CCDC61 (coiled-coil domain containing 61)
- HNRNPL (heterogeneous nuclear ribonucleoprotein L)
- PPIL3 (peptidylprolyl isomerase like 3)
- CIB3 (calcium and integrin binding family member 3)
- CAAP1 (caspase activity and apoptosis inhibitor 1)
- CCNDBP1 (cyclin D1 binding protein 1)
- LGALS8-AS1 (LGALS8 antisense RNA 1)
- RASSF7 (Ras association domain family member 7)
- FREY1 (Frey regulator of sperm-oocyte fusion 1)
- EEF1AKMT2 (EEF1A lysine methyltransferase 2)
- EPC1 (enhancer of polycomb 1)
- UMODL1 (uromodulin like 1)
- TRH (thyrotropin releasing hormone)
- PLAA (phospholipase A2 activating protein)
- CCR7 (C-C motif chemokine receptor 7)
- ZFYVE19 (zinc finger FYVE-type containing 19)
- CPNE6 (copine 6)
- MYBL2 (MYB proto-oncogene like 2)
- PPIE (peptidylprolyl isomerase E)
- CD55 (CD55 molecule (Cromer blood group))
- CDKN2B-AS1 (CDKN2B and CDKN2A antisense cis and trans regulatory RNA 1)
- CFAP97D1 (CFAP97 domain containing 1)
- HTT (huntingtin)
- OR2M4 (olfactory receptor family 2 subfamily M member 4)
- SRSF5 (serine and arginine rich splicing factor 5)
- AFG2B (AAA ATPase AFG2B)
- IZUMO1 (izumo sperm-oocyte fusion 1)
- OIP5 (Opa interacting protein 5)
- TCIRG1 (T cell immune regulator 1, ATPase H+ transporting V0 subunit a3)
- EIF3J (eukaryotic translation initiation factor 3 subunit J)
- TRIM7 (tripartite motif containing 7)
- E2F2 (E2F transcription factor 2)
- CCNB3 (cyclin B3)
- CHL1 (cell adhesion molecule L1 like)
- PRMT7 (protein arginine methyltransferase 7)
- TMPRSS5 (transmembrane serine protease 5)
- PKP4 (plakophilin 4)
- CEACAM7 (CEA cell adhesion molecule 7)
- CLNS1A (chloride nucleotide-sensitive channel 1A)
- RGS8 (regulator of G protein signaling 8)
- ZNF329 (zinc finger protein 329)
- USP8 (ubiquitin specific peptidase 8)
- PTER (phosphotriesterase related)
- RADIL (Rap associating with DIL domain)
- DUSP13B (dual specificity phosphatase 13B)
